oocyte stage I
Danio rerio, Alliance of Genome Resources curated wild-type expression

Oocyte part of stage I ovarian follicle. Stage I oocytes are basophilic, and have relatively large nuclei.

Identifier: ZFA:0001567
Synonyms: oocytes stage I; primary oocyte; Stage 1 oocyte
Parent terms: is a oocyte; part of ovarian follicle stage I
Aspect: zebrafish anatomy

Genes expressed here (94):
- eed (embryonic ectoderm development): (Adult, RNA in situ) PMID:29985950
- spsb4a (splA/ryanodine receptor domain and SOCS box containing 4a): (Adult, RT-PCR) PMID:19184407
- h2af1al (H2A histone family member 1a like): (Adult, RT-PCR) PMID:23946537
- slc6a8 (solute carrier family 6 member 8): (Adult, RNA in situ) PMID:20409172
- spsb1 (splA/ryanodine receptor domain and SOCS box containing 1): (Adult, RT-PCR) PMID:19184407
- ambra1a (autophagy and beclin 1 regulator 1a): (Adult, RNA in situ) PMID:37106439
- tdrd1 (tudor domain containing 1): (Adult, western) PMID:21743441; (Adult, immunohistochemistry) PMID:21743441
- bmpr1bb (bone morphogenetic protein receptor type 1Bb): (Adult, RNA in situ) PMID:21775673
- npm2b (nucleophosmin/nucleoplasmin, 2b): (Juvenile:Days 45-89, RNA in situ) PMID:25009208; (Juvenile:Days 45-89, immunohistochemistry) PMID:25009208; 1 more
- grip2a (glutamate receptor interacting protein 2a): (Adult, RNA in situ) PMID:24967891
- ambra1b (autophagy and beclin 1 regulator 1b): (Adult, RNA in situ) PMID:37106439
- fanca (FA complementation group A): (Adult, RNA in situ) PMID:19101574
- phc2a (polyhomeotic homolog 2a (Drosophila)): (Adult, RNA in situ) PMID:29985950
- slbp2 (stem-loop binding protein 2): (Adult, immunohistochemistry) PMID:30185624; (Adult, western) PMID:30185624; 1 more
- fancl (FA complementation group L): (Adult, RNA in situ) PMID:20661450
- sybu (syntabulin (syntaxin-interacting)): (Adult, RNA in situ) PMID:20150281
- wnt8a (wingless-type MMTV integration site family, member 8a): (Adult, RNA in situ) PMID:21911385
- smc1b (structural maintenance of chromosomes 1B): (Adult, RNA in situ) PMID:34434933
- paqr8 (progestin and adipoQ receptor family member VIII): (Juvenile:Days 45-89, western) PMID:18957293; (Juvenile:Days 45-89, RT-PCR) PMID:18957293
- vrtn (vertebrae development associated): (Adult, RNA in situ) PMID:28928283
- rb1 (retinoblastoma 1): (Adult, RNA in situ) PMID:30763280
- cth1 (cysteine three histidine 1): (Adult, RNA in situ) PMID:10370129
- pum2 (pumilio RNA-binding family member 2): (Adult, RNA in situ) PMID:21660475
- gamt (guanidinoacetate N-methyltransferase): (Adult, RNA in situ) PMID:20409172
- ror1 (receptor tyrosine kinase-like orphan receptor 1): (Adult, RT-PCR) PMID:30242697
- dazl (deleted in azoospermia like): (Adult, RNA in situ) PMID:17293094; (Adult, RNA in situ) PMID:18582455; 6 more
- pcgf5a (polycomb group ring finger 5a): (Adult, RNA in situ) PMID:29985950
- pou5f3 (POU domain, class 5, transcription factor 3): (Adult, RNA in situ) PMID:10727871
- nanos3 (nanos homolog 3): (Adult, RNA in situ) PMID:17293094; (Adult, RNA in situ) PMID:20979248; 1 more
- rp2 (RP2 activator of ARL3 GTPase): (Adult, western) PMID:26134862; (Adult, RNA in situ) PMID:26134862; 1 more
- brca2 (BRCA2 DNA repair associated): (Adult, RNA in situ) PMID:21483806
- ctnnb1 (catenin beta 1): (Adult, RNA in situ) PMID:10727871
- piwil1 (piwi-like RNA-mediated gene silencing 1): (Adult, immunohistochemistry) PMID:21743441
- ezh2 (enhancer of zeste 2 polycomb repressive complex 2 subunit): (Adult, RNA in situ) PMID:29985950
- ngfb (nerve growth factor b (beta polypeptide)): (Adult, RNA in situ) PMID:35622754
- pgr (progesterone receptor): (Adult, RT-PCR) PMID:19741205; (Adult, RNA in situ) PMID:19741205; 1 more
- rbbp4 (retinoblastoma binding protein 4): (Adult, RNA in situ) PMID:29985950
- cdk6 (cyclin dependent kinase 6): (Adult, RNA in situ) PMID:30763280
- hemgn (hemogen): (Adult, RNA in situ) PMID:30097520
- ifitm5 (interferon induced transmembrane protein 5): (Adult, RNA in situ) PMID:25613417
- zfyve26 (zinc finger, FYVE domain containing 26): (Adult, RT-PCR) PMID:24967841
- mos (MOS proto-oncogene, serine/threonine kinase): (Adult, RNA in situ) PMID:20103830
- eif4e1b (eukaryotic translation initiation factor 4E family member 1B): (Adult, RNA in situ) PMID:10653355
- rbpms2b (RNA binding protein, mRNA processing factor 2b): (Adult, immunohistochemistry) PMID:17293094; (Adult, immunohistochemistry) PMID:18582455
- unga (uracil DNA glycosylase a): (Adult, RNA in situ) PMID:24739389
- org (oogenesis-related gene): (Adult, RT-PCR) PMID:18817964; (Adult, RNA in situ) PMID:18817964
- e2f5 (E2F transcription factor 5): (Adult, RNA in situ) PMID:19578977
- fancg (FA complementation group G): (Adult, RNA in situ) PMID:19101574
- pum3 (pumilio RNA-binding family member 3): (Adult, RNA in situ) PMID:19319195
- ifitm1 (interferon induced transmembrane protein 1): (Adult, RNA in situ) PMID:25613417
- ddx5 (DEAD-box helicase 5): (Adult, RNA in situ) PMID:32873816
- kif5ba (kinesin family member 5B, a): (Adult, RNA in situ) PMID:20150281
- gnaq (G protein subunit alpha q): (Adult, immunohistochemistry) PMID:36437928
- acvr2ba (activin A receptor type 2Ba): (Adult, RNA in situ) PMID:10459865
- bmpr2a (bone morphogenetic protein receptor type 2a): (Adult, RNA in situ) PMID:27642754
- nup214 (nucleoporin 214): (Adult, RNA in situ) PMID:31186352
- ca15b (carbonic anhydrase 15b): (Adult, RNA in situ) PMID:23174774
- pcgf1 (polycomb group ring finger 1): (Adult, RNA in situ) PMID:29985950
- ddx4 (DEAD-box helicase 4): (Adult, RT-PCR) PMID:19249209; (Adult, RNA in situ) PMID:20808893; 6 more
- zar1 (zygote arrest 1): (Juvenile:Days 30-44, western) PMID:27913641; (Adult, western) PMID:27913641; 6 more
- rbm46 (RNA binding motif protein 46): (Adult, RNA in situ) PMID:33524105
- nanog (nanog homeobox): (Adult, immunohistochemistry) PMID:27125179; (Adult, RNA in situ) PMID:27125179
- piwil2 (piwi-like RNA-mediated gene silencing 2): (Adult, immunohistochemistry) PMID:21743441
- hwa (huluwa): (Adult, RNA in situ) PMID:30467143
- dmrt1 (doublesex and mab-3 related transcription factor 1): (Adult, RNA in situ) PMID:27940159
- celf1 (cugbp, Elav-like family member 1): (Adult, RT-PCR) PMID:18582455
- macf1a (microtubule actin crosslinking factor 1a): (Adult, immunohistochemistry) PMID:28880872; (Adult, RNA in situ) PMID:20808893
- alg13 (ALG13 UDP-N-acetylglucosaminyltransferase subunit): (Adult, RNA in situ) PMID:16469398; (Adult, immunohistochemistry) PMID:21842534
- pgrmc2 (progesterone receptor membrane component 2): (Adult, RT-PCR) PMID:31301284
- magoh (mago homolog, exon junction complex subunit): (Adult, RT-PCR) PMID:18582455
- paqr7b (progestin and adipoQ receptor family member VII, b): (Juvenile:Days 45-89, western) PMID:18957293; (Juvenile:Days 45-89, RT-PCR) PMID:18957293
- gdf9 (growth differentiation factor 9): (Adult, RNA in situ) PMID:28856758; (Adult, RT-PCR) PMID:24967841
- cdk4 (cyclin dependent kinase 4): (Adult, RNA in situ) PMID:30763280
- znf711 (ZFX family zinc finger ZNF711): (Adult, immunohistochemistry) PMID:19117036; (Adult, RNA in situ) PMID:19117036
- gatm (glycine amidinotransferase (L-arginine:glycine amidinotransferase)): (Adult, RNA in situ) PMID:20409172
- rnf2 (ring finger protein 2): (Adult, RNA in situ) PMID:29985950
- suz12a (SUZ12 polycomb repressive complex 2 subunit a): (Adult, RNA in situ) PMID:29985950
- wnt5a (wingless-type MMTV integration site family, member 5a): (Adult, RT-PCR) PMID:30242697
- h2ax (H2A.X variant histone): (Adult, RT-PCR) PMID:23946537
- ccnb1 (cyclin B1): (Adult, RNA in situ) PMID:19249209; (Adult, RNA in situ) PMID:30608921; 4 more
- npm2a (nucleophosmin/nucleoplasmin, 2a): (Adult, RT-PCR) PMID:30419815
- lsm14b (LSM family member 14B): (Adult, RNA in situ) PMID:20979248; (Adult, immunohistochemistry) PMID:20979248
- ezh1 (enhancer of zeste 1 polycomb repressive complex 2 subunit): (Adult, RT-PCR) PMID:29985950; (Adult, RNA in situ) PMID:29985950
- stau1 (staufen double-stranded RNA binding protein 1): (Adult, immunohistochemistry) PMID:30103945; (Adult, expression assay) PMID:30103945
- bdnf (brain derived neurotrophic factor): (Adult, immunohistochemistry) PMID:39475794
- cpeb1b (cytoplasmic polyadenylation element binding protein 1b): (Adult, RNA in situ) PMID:17293094
- buc (bucky ball): (Adult, RNA in situ) PMID:19249209; (Adult, immunohistochemistry) PMID:26143227; 1 more
- cdk21 (cyclin-dependent kinase 21): (Adult, RNA in situ) PMID:30763280
- pcgf5b (polycomb group ring finger 5b): (Adult, RNA in situ) PMID:29985950
- igf2bp3 (insulin like growth factor 2 mRNA binding protein 3): (Adult, RNA in situ) PMID:19249209
- asz1 (ankyrin repeat, SAM and basic leucine zipper domain containing 1): (Adult, immunohistochemistry) PMID:18582455
- adad1 (adenosine deaminase domain containing 1 (testis-specific)): (Adult, immunohistochemistry) PMID:37552671; (Adult, RNA in situ) PMID:37552671
- bmi1a (BMI1 proto-oncogene, polycomb ring finger a): (Adult, RNA in situ) PMID:29985950
- foxh1 (forkhead box H1): (Adult, RNA in situ) PMID:19249209
